Organism: Homo sapiens
Source: Enrichr library ARCHS4 TFs Coexp
Set type: genes whose expression correlates most with the named gene across public RNA-seq samples
Resource: http://amp.pharm.mssm.edu/archs4

Genes (299):
AASDHPPT, ABI2, AC011043.1, ACTR10, ACTR6, AMN1, ANAPC13, ANKRD36B, AP1AR, APC, AQR, ARF4, ARL4D, ARL6, ARMCX3, ARMH4, ARRDC3, ASB3, ATAD1, ATAD2B, ATF7IP, ATL1, ATRX, BAZ2B, BCAS2,
BEX4, BICD1, BRWD1, BTBD10, BTF3L4, C18orf32, CACUL1, CALM2, CBR4, CBX5, CCDC148, CCDC66, CCDC90B, CCNJ, CD200, CDH2, CETN3, CHD1, CHD7, CHD9, CLK4, CNOT7, CPLANE1, CRYZL1, CSRNP3,
CSTF3, CTC-338M12.13, CTD-3006G17.2, CXADR, CYP51A1, DAAM1, DCC, DDX5, DLL1, DNAJA1, DPYSL2, DTWD1, DZIP3, EFCAB7, EFHC1, EIF1B, EIF4E, ELAVL4, ELMOD2, ENAH, EPHA4, EPM2AIP1, ERV3-1, ETNK1, EXOC5,
FAM13C, FBXO21, FEM1C, FNBP1L, FUBP1, FZD3, GDAP1, GEMIN2, GET1, GNAI3, GNG2, GPATCH2, GSTA4, HACD3, HAT1, HCRT, HDAC2, HMGN3, HNRNPDL, HNRNPH1, HNRNPH2, HSF2, IDI1, IFT81, IGDCC4,
IQCK, JKAMP, JPT1, KCNT2, KDM5B, KLHL24, KLHL7, KLHL9, LATS1, LCORL, LDHAL6CP, LHX8, LRRC40, LRRC49, LUC7L, MAGEL2, MAP2, MAP3K13, MAPK1IP1L, MARCHF6, MARCHF7, MARCKS, MBIP, MED17, MED21,
MLLT11, MMS22L, MOB4, MORF4L1, MPPED2, MRPL42, MSMO1, MTRNR2L12, MYEF2, N4BP2, NAA35, NAE1, NDST4, NDUFA5, NHLRC2, NKX2-1, NOVA1, NREP, ORC4, OXR1, PAAF1, PACRGL, PCDHB17P, PCDHB2, PEX1,
PFN2, PGAP1, PIK3R3, PPIP5K2, PSPHP1, PTBP2, RAB18, RAB1A, RAB2A, RAD1, RAMAC, RANBP17, RBBP4, RBM41, RBMX, RCN2, RFX3, RGPD1, RIC3, RIMKLB, RND3, RO60, RP11-17M15.2, RP11-23J9.6, RP11-460N11.2,
RP11-722G7.1, RP11-95J11.1, RP3-449O17.1, RP4-635E18.9, RPGRIP1L, RSPRY1, RUFY2, RUFY3, SANBR, SCOC, SETBP1, SINHCAF, SKA2, SKP1, SMARCA5, SMARCAD1, SMARCE1, SMIM15, SMIM8, SMN2, SMU1, SNAPC3, SNRPGP10, SNX4, SOX11,
SOX4, SOX6, SPAG16, SRP14, SSBP2, ST18, STARD3NL, STAU2, STMN1, SUMO1, SUMO2, TAF7, TAGLN3, TBCK, TBL1XR1, TBPL1, TCEAL7, TCF12, TET1, THAP6, THAP9, TIA1, TMEM169, TMSB15A, TMSB15B,
TNRC6B, TP53BP1, TRAV30, TRIM2, TRIM36, TSG101, TSPAN6, TTC3, TUBA1A, TUBB2B, TUBB3, TUT4, UBE2D3, UBE2E3, UBE2Q2P2, UBE2V2, UBLCP1, UFM1, UFSP2, USP33, VBP1, VEZT, WDR17, WDR89, WSB1,
YWHAQ, ZC2HC1A, ZDHHC15, ZIC3, ZNF117, ZNF138, ZNF195, ZNF207, ZNF221, ZNF253, ZNF260, ZNF268, ZNF292, ZNF382, ZNF404, ZNF426, ZNF429, ZNF43, ZNF431, ZNF440, ZNF451, ZNF460, ZNF486, ZNF518A, ZNF532,
ZNF568, ZNF605, ZNF606, ZNF610, ZNF626, ZNF627, ZNF675, ZNF677, ZNF708, ZNF714, ZNF721, ZNF730, ZNF737, ZNF738, ZNF770, ZNF773, ZNF791, ZNF813, ZNF814, ZNF826P, ZNF91, ZNF92, ZSCAN23, ZUP1

Gene set: ZNF254 human tf ARCHS4 coexpression
